GO term: histamine transport
Species: Canis lupus familiaris
Database: Gene Ontology annotations
Description: The directed movement of histamine into, out of or within a cell, or between cells, by means of some agent such as a transporter or pore. Histamine is a physiologically active amine, found in plant and animal tissue and released from mast cells as part of an allergic reaction in humans.
Identifier: GO:0051608
Parent terms: is a nitrogen compound transport
Child terms with annotated genes: histamine secretion (2); histamine uptake (4)
Aspect: biological process
Evidence codes: IEA electronic annotation

Genes annotated directly (3):
- SLC22A2 (solute carrier family 22 member 2): involved in, IEA
- SLC22A3 (solute carrier family 22 member 3): involved in, IEA
- SLC29A4 (solute carrier family 29 member 4): involved in, IEA

Further genes annotated to more specific terms (2):
SNAP23, SLC18A2
